# detection of visible light

Organism: Homo sapiens
Source: Harmonizome dataset GO Biological Process Annotations 2023
Set type: biological process
Association: gene-biological process associations from curated gene annotations
Measurement: association by literature curation

The series of events in which a visible light stimulus is received by a cell and converted into a molecular signal. A visible light stimulus is electromagnetic radiation that can be perceived visually by an organism; for organisms lacking a visual system, this can be defined as light with a wavelength within the range 380 to 780 nm. (Gene Ontology, GO_0009584)

Genes (18):
CACNA1F, TULP1, RGS9BP, GNAT2, EYS, RPE65, REEP6, ABCA4, GNAQ, CACNA2D4, RHO, GNAT1, PDE6B, CEP250, GRM6, RP1, CNGB1, GNA11

Link: http://amigo.geneontology.org/amigo/term/GO_0009584
